Compound: SB-200646
Species: Homo sapiens
Database: Probes & Drugs

Targets (14):
- CYP1A2 (cytochrome P450 family 1 subfamily A member 2): biochemical pActivity 7.9
- CYP2C19 (cytochrome P450 family 2 subfamily C member 19): biochemical pActivity 5.4
- CYP2D6 (cytochrome P450 family 2 subfamily D member 6 (gene/pseudogene)): biochemical pActivity 4.9
- CYP3A4 (cytochrome P450 family 3 subfamily A member 4): biochemical pActivity 5.0
- HTR2A (5-hydroxytryptamine receptor 2A): biochemical pActivity 5.3
- HTR2B (5-hydroxytryptamine receptor 2B): biochemical pActivity 7.68
- HTR2C (5-hydroxytryptamine receptor 2C): biochemical pActivity 6.96; cellular pActivity 6.86
- KDM4E (lysine demethylase 4E): biochemical pActivity 4.5
- KMT2A (lysine methyltransferase 2A): biochemical pActivity 5.0
- MAPT (microtubule associated protein tau): biochemical pActivity 4.85
- MEN1 (menin 1): biochemical pActivity 5.0
- RECQL (RecQ like helicase): biochemical pActivity 5.1
- RORC (RAR related orphan receptor C): biochemical pActivity 4.9
- TP53 (tumor protein p53): biochemical pActivity 4.7
